geniposide
Homo sapiens, Harmonizome dataset CTD Gene-Chemical Interactions

A terpene glycoside that has formula C17H24O10. (Chemical Entities of Biological Interest Ontology, CHEBI_5299)

Link: http://ctdbase.org/detail.go?type=chem&acc=C007835
Set type: chemical
Association: gene-chemical associations by manual literature curation
Measurement: association by literature curation

Genes (8):
- CASP3 (caspase 3)
- BAX (BCL2 associated X, apoptosis regulator)
- GSTM1 (glutathione S-transferase mu 1)
- GSTM2 (glutathione S-transferase mu 2)
- PDX1 (pancreatic and duodenal homeobox 1)
- FOXO1 (forkhead box O1)
- BCL2 (BCL2 apoptosis regulator)
- AKT1 (AKT serine/threonine kinase 1)
